Organism: Homo sapiens
Source: Probes & Drugs

Targets (4):
- LDTB: biochemical pActivity 4.2
- EHMT1 (euchromatic histone lysine methyltransferase 1): biochemical pActivity 5.96
- EHMT2 (euchromatic histone lysine methyltransferase 2): biochemical pActivity 5.92
- BBOX1 (gamma-butyrobetaine hydroxylase 1): biochemical pActivity 5.4

Compound: Selenium compound 2
